GO term: mitochondrial mRNA polyadenylation
Species: Sus scrofa
Database: Gene Ontology annotations
Description: The enzymatic addition of a sequence of 40-60 adenylyl residues at the 3' end of a eukaryotic mitochondrial mRNA primary transcript. Mitochondria contain both stabilizing and destabilizing poly(A) tails.
Identifier: GO:0097222
Parent terms: is a mitochondrial RNA processing
Aspect: biological process
Evidence codes: IEA electronic annotation

Genes annotated directly: involved in, IEA (4):
PNPT1 SLIRP MTPAP LRPPRC
